Disease: Epidermolysis bullosa simplex with mottled pigmentation
Species: Homo sapiens
Database: Orphanet rare diseases and associated genes
Description: A rare, inherited, epidermolysis bullosa simplex characterized by neonatal or infantile onset of generalized blistering with mottled or reticulate brown pigmentation developing later. Blistering is often accompanied by mild nail dystrophy and focal palmoplantar keratoderma, and rarely by milia and mostly affects the limbs and trunk.
Identifier: ORPHA:79397
Parent terms: is a Epidermolysis bullosa simplex without extracutaneous involvement

Associated genes (2):
- KRT14 (keratin 14): disease-causing germline mutation(s), PMID:16601668 PMID:20301543
- KRT5 (keratin 5): disease-causing germline mutation(s), PMID:20301543
